# Leber congenital amaurosis 19

Organism: Mus musculus
Source: Alliance of Genome Resources disease annotations
Evidence codes: IEA electronic annotation; TAS traceable author statement

A Leber congenital amaurosis that has material basis in mutation in the USP45 gene on chromosome 6q16.

Associated genes (1):
- Usp45 (ubiquitin specific petidase 45): implicated, TAS (Usp45<em1Qzha>) PMID:30573563 | implicated via orthology, IEA based on USP45 (Hsa)

Identifier: DOID:0081169
Synonyms: LCA19
Parent terms: is a Leber congenital amaurosis
